dilated cardiomyopathy 1X
Xenopus tropicalis, Alliance of Genome Resources disease annotations

A dilated cardiomyopathy that has material basis in mutation in the FKTN gene on chromosome 9q31.

Identifier: DOID:0110444
Synonyms: CMD1X; dilated cardiomyopathy, with mild or no proximal muscle weakness
Parent terms: is a autosomal recessive disease; is a dilated cardiomyopathy
Evidence codes: IEA electronic annotation

Associated genes (1):
- fktn (fukutin): implicated via orthology, IEA based on FKTN (Hsa)
